Organism: Homo sapiens
Source: DisGeNET, all sources
Class: Mental or Behavioral Dysfunction

Score 0.1 to 0.3 (3):
ZNF462, GAD1, GAD2

Score below 0.1, mostly text-mined (100):
- SLC30A10 (solute carrier family 30 member 10)
- SLC30A8 (solute carrier family 30 member 8)
- BDNF (brain derived neurotrophic factor)
- OPN1SW (opsin 1, short wave sensitive)
- CRP (C-reactive protein)
- ATF7IP (activating transcription factor 7 interacting protein)
- INS (insulin)
- SLC6A4 (solute carrier family 6 member 4)
- COMT (catechol-O-methyltransferase)
- HTR2A (5-hydroxytryptamine receptor 2A)
- SCLY (selenocysteine lyase)
- CAT (catalase)
- CRHR1 (corticotropin releasing hormone receptor 1)
- DRD2 (dopamine receptor D2)
- NR3C1 (nuclear receptor subfamily 3 group C member 1)
- HTR1A (5-hydroxytryptamine receptor 1A)
- IFNG (interferon gamma)
- KRT7 (keratin 7)
- MAOA (monoamine oxidase A)
- TAL1 (TAL bHLH transcription factor 1, erythroid differentiation factor)
- OSR1 (odd-skipped related transcription factor 1)
- LINC02210-CRHR1 (LINC02210-CRHR1 readthrough)
- ACACA (acetyl-CoA carboxylase alpha)
- ADCYAP1R1 (ADCYAP receptor type I)
- TLE5 (TLE family member 5, transcriptional modulator)
- ALAD (aminolevulinate dehydratase)
- AMY1A (amylase alpha 1A)
- AMY1B (amylase alpha 1B)
- AMY1C (amylase alpha 1C)
- STS (steroid sulfatase)
- ARSD (arylsulfatase D)
- BCL2 (BCL2 apoptosis regulator)
- CECR (cat eye syndrome chromosome region)
- CISH (cytokine inducible SH2 containing protein)
- KLF6 (KLF transcription factor 6)
- CSTA (cystatin A)
- DRD3 (dopamine receptor D3)
- ATN1 (atrophin 1)
- DUSP2 (dual specificity phosphatase 2)
- ERBB2 (erb-b2 receptor tyrosine kinase 2)
- GCK (glucokinase)
- GDNF (glial cell derived neurotrophic factor)
- HARS1 (histidyl-tRNA synthetase 1)
- HLA-DQB1 (major histocompatibility complex, class II, DQ beta 1)
- HRES1 (HTLV-1 related endogenous sequence (pseudogene))
- IAPP (islet amyloid polypeptide)
- IL4 (interleukin 4)
- IL18 (interleukin 18)
- LCN2 (lipocalin 2)
- LTBP3 (latent transforming growth factor beta binding protein 3)
- NDUFS4 (NADH:ubiquinone oxidoreductase subunit S4)
- NPY (neuropeptide Y)
- OPRM1 (opioid receptor mu 1)
- PAM (peptidylglycine alpha-amidating monooxygenase)
- PAWR (pro-apoptotic WT1 regulator)
- PDE1A (phosphodiesterase 1A)
- PON1 (paraoxonase 1)
- PSMD9 (proteasome 26S subunit, non-ATPase 9)
- RGS2 (regulator of G protein signaling 2)
- SET (SET nuclear proto-oncogene)
- SRSF5 (serine and arginine rich splicing factor 5)
- SLC6A1 (solute carrier family 6 member 1)
- SLC6A3 (solute carrier family 6 member 3)
- SLC6A12 (solute carrier family 6 member 12)
- SOD1 (superoxide dismutase 1)
- TFPI (tissue factor pathway inhibitor)
- THAS (thoracoabdominal syndrome)
- THBS2 (thrombospondin 2)
- TNF (tumor necrosis factor)
- TPH1 (tryptophan hydroxylase 1)
- TPO (thyroid peroxidase)
- TWIST1 (twist family bHLH transcription factor 1)
- PSMG1 (proteasome assembly chaperone 1)
- CDK5R1 (cyclin dependent kinase 5 regulatory subunit 1)
- PHOX2B (paired like homeobox 2B)
- WASF1 (WASP family member 1)
- HGS (hepatocyte growth factor-regulated tyrosine kinase substrate)
- BCAR1 (BCAR1 scaffold protein, Cas family member)
- BMS1 (BMS1 ribosome biogenesis factor)
- WASF2 (WASP family member 2)
- RBM14 (RNA binding motif protein 14)
- SMC2 (structural maintenance of chromosomes 2)
- TPPP (tubulin polymerization promoting protein)
- COBL (cordon-bleu WH2 repeat protein)
- MMD (monocyte to macrophage differentiation associated)
- KANK2 (KN motif and ankyrin repeat domains 2)
- PTPN22 (protein tyrosine phosphatase non-receptor type 22)
- CACYBP (calcyclin binding protein)
- PYCARD (PYD and CARD domain containing)
- TMED9 (transmembrane p24 trafficking protein 9)
- STK32B (serine/threonine kinase 32B)
- TP53INP1 (tumor protein p53 inducible nuclear protein 1)
- TSACC (TSSK6 activating cochaperone)
- DYNLL2 (dynein light chain LC8-type 2)
- ASPRV1 (aspartic peptidase retroviral like 1)
- CACNA1G-AS1 (CACNA1G antisense RNA 1)
- NPSR1 (neuropeptide S receptor 1)
- MIR663A (microRNA 663a)
- RBM14-RBM4 (RBM14-RBM4 readthrough)
- MIR4505 (microRNA 4505)

Disease: Generalized Anxiety Disorder
UMLS: C0270549
